Disease: osteogenesis imperfecta type 20
Species: Xenopus laevis
Database: Alliance of Genome Resources disease annotations
Description: An osteogenesis imperfecta characterized by osteopenia, skeletal deformity, and both healed and new fractures on radiography that has material basis in homozygous or compound heterozygous mutation in MESD on chromosome 15q25.1.
Identifier: DOID:0111849
Synonyms: MESD-RELATED CONDITION; OI20; osteogenesis imperfecta type XX
Parent terms: is a autosomal recessive disease; is a osteogenesis imperfecta
Evidence codes: IEA electronic annotation

Associated genes (2):
- mesd.L (mesoderm development LRP chaperone L homeolog): implicated via orthology, IEA based on MESD (Hsa)
- mesd.S (mesoderm development LRP chaperone S homeolog): implicated via orthology, IEA based on MESD (Hsa)
